CEPT1
Homo sapiens, miEAA, miRTarBase mature

microRNAs (13):
hsa-miR-100-3p, hsa-miR-124-3p, hsa-miR-1253, hsa-miR-183-5p, hsa-miR-186-5p, hsa-miR-23b-3p, hsa-miR-26a-5p, hsa-miR-3133, hsa-miR-4797-3p, hsa-miR-545-5p, hsa-miR-580-3p, hsa-miR-670-3p, hsa-miR-6770-5p
